Relations of Homo sapiens TCEAL8 in MSigDB transcription factor motif sets, through Pathway Commons

TCEAL8 has its expression controlled by CEBPG; FOXO4; MAZ; MYC; POU1F1; SREBF1.